pyrimidine-containing compound transmembrane transport
Escherichia coli K-12, Gene Ontology annotations

The process in which a pyrimidine-containing compound is transported across a membrane. A pyrimidine-containing compound is any compound that contains pyrimidine or a formal derivative thereof.

Identifier: GO:0072531
Synonyms: pyrimidine-containing compound membrane transport
Parent terms: is a transmembrane transport; is a nitrogen compound transport
Child terms with annotated genes: uridine transmembrane transport (4); thiamine transmembrane transport (3); pyrimidine nucleobase transmembrane transport (2)
Aspect: biological process
Evidence codes: IBA biological aspect of ancestor; IDA direct assay; IEA electronic annotation

Genes annotated directly (1):
- yhhQ (queuosine precursor transporter): acts upstream of or within, IDA PMID:28208705 | involved in, IBA; IEA

Further genes annotated to more specific terms (9):
- nupG (nucleoside:H(+) symporter NupG)
- thiQ (thiamine ABC transporter ATP binding subunit)
- nupC (nucleoside:H(+) symporter NupC)
- xapB (xanthosine:H(+) symporter XapB)
- thiB (thiamine ABC transporter periplasmic binding protein)
- thiP (thiamine ABC transporter membrane subunit)
- uraA (uracil:H(+) symporter UraA)
- rutG (pyrimidine:H(+) symporter)
- yegT (putative transporter YegT)
